Gene list: da1
Species: Homo sapiens
Database: Enrichr library Jensen TISSUES
Set type: genes or proteins expressed in a tissue or cell type
Resource: http://tissues.jensenlab.org/

Genes (13):
- ATXN2L (ataxin 2 like)
- C1D (C1D nuclear receptor corepressor)
- CMC2 (C-X9-C motif containing 2)
- DCTD (dCMP deaminase)
- DGAT2L6 (diacylglycerol O-acyltransferase 2 like 6)
- DGCR8 (DGCR8 microprocessor complex subunit)
- FAM170A (family with sequence similarity 170 member A)
- IL3 (interleukin 3)
- MYH8 (myosin heavy chain 8)
- PIEZO2 (piezo type mechanosensitive ion channel component 2)
- PITPNA (phosphatidylinositol transfer protein alpha)
- STIL (STIL centriolar assembly protein)
- VEZF1 (vascular endothelial zinc finger 1)
